Organism: Rattus norvegicus
Source: Gene Ontology annotations
Aspect: biological process
Evidence codes: IBA biological aspect of ancestor; IDA direct assay; IEA electronic annotation; IMP mutant phenotype; ISO sequence orthology; ISS sequence or structural similarity; NAS non-traceable author statement; TAS traceable author statement

Genes annotated directly (25):
- Aldob (aldolase, fructose-bisphosphate B): involved in, IEA; ISS; IBA; ISO
- Pfkfb1 (6-phosphofructo-2-kinase/fructose-2,6-biphosphatase 1): involved in, NAS PMID:15581487
- Enpp1 (ectonucleotide pyrophosphatase/phosphodiesterase 1): involved in, ISO
- Pfkfb4 (6-phosphofructo-2-kinase/fructose-2,6-biphosphatase 4): involved in, NAS PMID:15581487
- Aldoa (aldolase, fructose-bisphosphate A): involved in, IEA; ISS; IBA; ISO
- Pgk1 (phosphoglycerate kinase 1): acts upstream of or within, ISO | involved in, IMP PMID:3091090; IDA PMID:6405813; IEA; IBA; 1 more
- Gck (glucokinase): involved in, IDA PMID:4273555; IDA PMID:4353083; IEA; IBA
- Pfkl (phosphofructokinase, liver type): involved in, IDA PMID:2931076; IDA PMID:4273555; IDA PMID:4353083; IDA PMID:6458283; 2 more
- Pklr (pyruvate kinase L/R): involved in, IDA PMID:4273555; IDA PMID:4353083; IEA; IBA; 1 more
- Eno4 (enolase 4): acts upstream of or within, ISO | involved in, IEA
- Pfkfb3 (6-phosphofructo-2-kinase/fructose-2,6-biphosphatase 3): involved in, NAS PMID:15581487
- Gapdhs (glyceraldehyde-3-phosphate dehydrogenase, spermatogenic): acts upstream of or within, ISO | involved in, TAS PMID:12672126; IBA; IEA
- Eno1 (enolase 1): involved in, IDA PMID:7964722; IEA; IBA; ISO
- Gpi (glucose-6-phosphate isomerase): acts upstream of or within, ISO | involved in, IEA; IBA
- Hk1 (hexokinase 1): involved in, IDA PMID:15574336; IDA PMID:4353083; IEA; IBA
- Pfkp (phosphofructokinase, platelet): involved in, IDA PMID:2931076; IEA
- Pkm (pyruvate kinase M1/2): acts upstream of or within, ISO | involved in, IDA PMID:1883388; IDA PMID:4273555; IEA; IBA; 1 more
- Pgam2 (phosphoglycerate mutase 2): acts upstream of or within, ISO | involved in, IEA; ISO
- Tpi1 (triosephosphate isomerase 1): involved in, TAS PMID:16170200; IEA; IBA
- Ucp2 (uncoupling protein 2): involved in, ISS; IEA; ISO
- Bpgm (bisphosphoglycerate mutase): involved in, IEA; ISO
- Pfkfb2 (6-phosphofructo-2-kinase/fructose-2,6-biphosphatase 2): involved in, NAS PMID:15581487; ISS; IEA; ISO
- Pgk2 (phosphoglycerate kinase 2): acts upstream of or within, ISO | involved in, IEA; IBA
- Gapdh (glyceraldehyde-3-phosphate dehydrogenase): involved in, IMP PMID:28258188; IBA; IEA
- Pfkm (phosphofructokinase, muscle): involved in, NAS PMID:24817713; IDA PMID:2931076; IDA PMID:8593533; IEA; 1 more

Genes annotated directly: involved in, IBA; IEA (9):
AABR07071101.1, AC110981.1, ENSRNOG00000066746, Gapdhl10, Gapdhl2, LOC108352348, LOC134480667, LOC134480898, LOC134483923

Genes annotated directly: involved in, IBA (5):
LOC134481589 AABR07028748.1 LOC120096209 LOC120101714 Gapdhl3

Genes annotated directly: acts upstream of or within, ISO (7):
Col6a1 Fabp1 Fkrp Hspa12a Lipa Mfsd8 Mttp

Genes annotated directly: involved in, IEA (7):
Adpgk, ENSRNOG00000063421, LOC246267, Mir100hgl, Pgam1, Pgk1l1, Tpi1l1

Genes annotated directly: involved in, IEA; IBA (9):
Aldoart2 Aldoc Eno2 Eno3 Hk2 Hk3 Hkdc1 Pkml1 Tpi1l2

Complexes and other annotated entities (5):
- 6-phosphofructo-2-kinase/fructose-2,6-biphosphatase 1 complex: involved in, NAS PMID:15581487
- 6-phosphofructo-2-kinase/fructose-2,6-biphosphatase 2 complex: involved in, NAS PMID:15581487
- 6-phosphofructo-2-kinase/fructose-2,6-biphosphatase 3 complex: involved in, NAS PMID:15581487
- 6-phosphofructo-2-kinase/fructose-2,6-biphosphatase 4 complex: involved in, NAS PMID:15581487
- 6-phosphofructokinase, M4 homotetramer: involved in, NAS PMID:24817713

Further genes annotated to more specific terms (5):
Bcl2l13 Foxk1 Foxk2 Galk1 Galt

GO term: glycolytic process
The chemical reactions and pathways resulting in the breakdown of a carbohydrate into pyruvate, with the concomitant production of a small amount of ATP and the reduction of NAD(P) to NAD(P)H. Glycolysis begins with the metabolism of a carbohydrate to generate products that can enter the pathway and ends with the production of pyruvate. Pyruvate may be converted to acetyl-coenzyme A, ethanol, lactate, or other small molecules.
Identifier: GO:0006096
Parent terms: is a pyruvate metabolic process; is a generation of precursor metabolites and energy; is a carbohydrate catabolic process; is a pyridine nucleotide catabolic process; is a ADP catabolic process; is a ATP metabolic process; is a nicotinamide nucleotide metabolic process; part of aerobic respiration
Child terms with annotated genes: glycolytic process through fructose-6-phosphate (21)
